monilethrix
Homo sapiens, GenCC gene-disease validity submissions

Identifier: MONDO:0008009

Genes (4):
- DSG4 (desmoglein 4): supportive (autosomal dominant, Orphanet) PMID:16575393 PMID:21495994
- KRT83 (keratin 83): strong (autosomal dominant, Labcorp Genetics (formerly Invitae)) PMID:15744029 PMID:25557232; supportive (autosomal dominant, Orphanet) PMID:15744029; moderate (autosomal dominant, G2P) PMID:22670615 PMID:25557232
- KRT86 (keratin 86): strong (autosomal dominant, Labcorp Genetics (formerly Invitae)) PMID:9241275 PMID:9402962; moderate (autosomal dominant, Laboratory for Molecular Medicine); supportive (autosomal dominant, Orphanet) PMID:9241275 PMID:22670615
- KRT81 (keratin 81): limited (unknown, Labcorp Genetics (formerly Invitae)) PMID:9402962 PMID:9665406; supportive (autosomal dominant, Orphanet) PMID:9402962 PMID:9665406; moderate (autosomal dominant, G2P) PMID:22670615 PMID:25557232
